bak
Homo sapiens, Harmonizome dataset GeneRIF Biological Term Annotations

Set type: biological term
Association: gene-biological term associations from literature-supported statements describing functions of genes
Measurement: association by literature curation

Genes (65):
- ABL1 (ABL proto-oncogene 1, non-receptor tyrosine kinase)
- ATG5 (autophagy related 5)
- ATP7B (ATPase copper transporting beta)
- BAD (BCL2 associated agonist of cell death)
- BAK1 (BCL2 antagonist/killer 1)
- BAX (BCL2 associated X, apoptosis regulator)
- BBC3 (BCL2 binding component 3)
- BCL2 (BCL2 apoptosis regulator)
- BCL2A1 (BCL2 related protein A1)
- BCL2L1 (BCL2 like 1)
- BCL2L10 (BCL2 like 10)
- BCL2L11 (BCL2 like 11)
- BID (BH3 interacting domain death agonist)
- BMF (Bcl2 modifying factor)
- CASP3 (caspase 3)
- CASP8 (caspase 8)
- CCNB1 (cyclin B1)
- CDK1 (cyclin dependent kinase 1)
- CDKN1A (cyclin dependent kinase inhibitor 1A)
- CDKN1B (cyclin dependent kinase inhibitor 1B)
- CDKN2A (cyclin dependent kinase inhibitor 2A)
- CFLAR (CASP8 and FADD like apoptosis regulator)
- CPT1A (carnitine palmitoyltransferase 1A)
- CXCR4 (C-X-C motif chemokine receptor 4)
- CYCS (cytochrome c, somatic)
- DDIT3 (DNA damage inducible transcript 3)
- DIABLO (diablo IAP-binding mitochondrial protein)
- DNM1L (dynamin 1L)
- DYRK1B (dual specificity tyrosine phosphorylation regulated kinase 1B)
- F2 (coagulation factor II, thrombin)
- FAS (Fas cell surface death receptor)
- FOXL2 (forkhead box L2)
- GNAS (GNAS complex locus)
- H1-2 (H1.2 linker histone, cluster member)
- HRK (harakiri, BCL2 interacting protein)
- HTRA2 (HtrA serine peptidase 2)
- IL6 (interleukin 6)
- ITGAL (integrin subunit alpha L)
- LCK (LCK proto-oncogene, Src family tyrosine kinase)
- LEP (leptin)
- MAPK14 (mitogen-activated protein kinase 14)
- MCL1 (MCL1 apoptosis regulator, BCL2 family member)
- MFN1 (mitofusin 1)
- MFN2 (mitofusin 2)
- MORF4L2 (mortality factor 4 like 2)
- MYC (MYC proto-oncogene, bHLH transcription factor)
- ODC1 (ornithine decarboxylase 1)
- PARP1 (poly(ADP-ribose) polymerase 1)
- PMAIP1 (phorbol-12-myristate-13-acetate-induced protein 1)
- PPARG (peroxisome proliferator activated receptor gamma)
- PRKAA1 (protein kinase AMP-activated catalytic subunit alpha 1)
- PRKCD (protein kinase C delta)
- PTGS2 (prostaglandin-endoperoxide synthase 2)
- RAC1 (Rac family small GTPase 1)
- S100A8 (S100 calcium binding protein A8)
- S100A9 (S100 calcium binding protein A9)
- STAT3 (signal transducer and activator of transcription 3)
- TNFSF10 (TNF superfamily member 10)
- TP53 (tumor protein p53)
- TP73 (tumor protein p73)
- TYMS (thymidylate synthetase)
- VPS53 (VPS53 subunit of GARP complex)
- WT1 (WT1 transcription factor)
- XIAP (X-linked inhibitor of apoptosis)
- ZNF148 (zinc finger protein 148)
